Organism: Mus musculus
Source: Alliance of Genome Resources curated wild-type expression
Aspect: anatomical structure

Genes expressed here (1):
- Uchl1 (ubiquitin carboxy-terminal hydrolase L1): (TS28, immunohistochemistry) PMID:34324195

Structure: enteric nerve
Identifier: EMAPA:37479
Parent terms: is a nerve; part of enteric nervous system
